Melanoma familial
Homo sapiens, Enrichr library Rare Diseases GeneRIF ARCHS4 Predictions

Set type: genes associated with a disease
Resource: https://www.ncbi.nlm.nih.gov/gene/about-generif

Genes (200):
ITGB5, TIMP2, SENP3, ADAM15, RNF19B, PIP5K1A, ANXA5, MAFG, TPM4, HDGF, RAB5C, TMED9, FLNA, SEPTIN9, ACTN4, RPS6KA4, SQSTM1, PES1, CDC42BPB, SCAF1, ABCC1, GALNT2, NUCB1, TNIP1, GNB2,
LMNA, CD151, CAPN2, BCL3, NFKB2, PLOD3, HMGXB3, ECE1, LAMC1, MAPKAPK2, CMTR1, CAPNS1, SEC61A1, CDC37, PLXNB2, S100A11, EHD4, YKT6, TFE3, MOGS, LAMP1, SURF4, PLOD1, PTPN1, CHMP4B,
NOTCH2, NPLOC4, KDM5C, NACC1, INPPL1, SMG5, AKT1, GANAB, SPSB1, BLTP2, FAM120A, ARHGEF2, MMP14, ISY1-RAB43, DUSP5, HDLBP, ANKRD52, DAPK3, CHPF2, CALR, NT5E, MYH9, RAB35, EHD1, TSPAN4,
SLC4A2, CRTAP, BAX, PDCD1LG2, ARHGEF11, TRIM25, CLCF1, COPG1, LASP1, TMEM127, PXN, PFKFB3, UPF1, TRIP12, MSN, NIBAN2, LRP10, EXT1, ITGB1, CAVIN1, FOSL2, MYO1C, ERF, SNX9, GPR107,
SRXN1, MYO9B, IER3, CENPB, TRAF7, TPD52L2, CKAP4, FLII, MVP, PVR, CLPTM1, TLN1, MICALL1, NDST1, PICALM, TMEM185B, TRAM2, CCND1, SLC39A7, U2AF2, IRAK1, GNS, TRIP10, CTNNA1, AP1S1,
METRNL, PLAUR, SHC1, RAD23B, LRRC59, PKM, OGFR, CCDC71, CLIC4, GIPC1, SUPT6H, TMBIM1, UBE2Z, ZDHHC5, PACSIN2, ATP13A3, FRMD6, MGAT4B, MGAT1, PLEKHM2, CLCN7, ICAM1, TAOK2, GRINA, PPARD,
GNG12, EIF3B, KIRREL1, ADAM9, AKT1S1, VIM, SPHK1, EXT2, ZC3H12A, SART1, WDR1, EIF4G1, MYOF, PRKCSH, TNFRSF12A, CYFIP1, TTYH3, TICAM1, ELF4, ABCD1, CYTH3, SLC39A13, SBNO2, PIEZO1, APH1A,
GATAD2A, SDF4, ST3GAL4, FKBP10, TUBB6, MAPKAP1, SH3BP5L, SYDE1, TMEM63B, P4HB, PNPLA6, CANT1, IGF2R, SZRD1, RNH1, ANO6, GRN, ACTN1, FURIN, LGALS1, PALM2AKAP2, HELZ2, B4GALT5, RHOC, PI4K2A
